# immunoglobulin receptor binding

Organism: Canis lupus familiaris
Source: Gene Ontology annotations
Aspect: molecular function
Evidence codes: IBA biological aspect of ancestor; IEA electronic annotation

Binding to one or more specific sites on an immunoglobulin receptor molecule.

Genes annotated directly (3):
- A0A8I3P2V1: enables, IBA; IEA
- A0A8I3PJN5: enables, IBA; IEA
- JCHAIN (joining chain of multimeric IgA and IgM): contributes to, IBA; IEA | enables, IEA

Genes annotated directly: enables, IEA (4):
ADAM28, FES, FGR, ADAM15

Genes annotated directly: enables, IBA (5):
- IGHM
- A0A8I3NRC4
- A0A8I3S934
- P01874
- A0A8I3P2N6

Identifier: GO:0034987
Parent terms: is a signaling receptor binding
Child terms with annotated genes: Fc-gamma receptor I complex binding (1)
